# LINC00668

Organism: Homo sapiens
Source: Enrichr library lncHUB lncRNA Co-Expression
Set type: genes whose expression correlates most with the named gene across public RNA-seq samples
Resource: https://amp.pharm.mssm.edu/lnchub/

Genes (100):
- CHRNA2 (cholinergic receptor nicotinic alpha 2 subunit)
- NAAA (N-acylethanolamine acid amidase)
- NUDT8 (nudix hydrolase 8)
- SORD (sorbitol dehydrogenase)
- CAMKK2 (calcium/calmodulin dependent protein kinase kinase 2)
- DHRS7 (dehydrogenase/reductase 7)
- CPNE4 (copine 4)
- MIOS (meiosis regulator for oocyte development)
- SLC30A4 (solute carrier family 30 member 4)
- AUH (AU RNA binding methylglutaconyl-CoA hydratase)
- VIPR1 (vasoactive intestinal peptide receptor 1)
- THYN1 (thymocyte nuclear protein 1)
- FAM3B (FAM3 metabolism regulating signaling molecule B)
- TRPV6 (transient receptor potential cation channel subfamily V member 6)
- STEAP2 (STEAP2 metalloreductase)
- TRIM68 (tripartite motif containing 68)
- TM9SF3 (transmembrane 9 superfamily member 3)
- FAAH (fatty acid amide hydrolase)
- PDLIM5 (PDZ and LIM domain 5)
- SLC9A2 (solute carrier family 9 member A2)
- OR51E2 (olfactory receptor family 51 subfamily E member 2)
- GNPNAT1 (glucosamine-phosphate N-acetyltransferase 1)
- MON1B (MON1 vesicular trafficking associated B)
- KLK4 (kallikrein related peptidase 4)
- BBS4 (Bardet-Biedl syndrome 4)
- HOXA13 (homeobox A13)
- CREB3L4 (cAMP responsive element binding protein 3 like 4)
- TRIM36 (tripartite motif containing 36)
- GOLM1 (golgi membrane protein 1)
- SRARP (steroid receptor associated and regulated protein)
- TRPM4 (transient receptor potential cation channel subfamily M member 4)
- TMEM141 (transmembrane protein 141)
- ZNF511 (zinc finger protein 511)
- DOP1B (DOP1 leucine zipper like protein B)
- ZNF613 (zinc finger protein 613)
- TMPRSS2 (transmembrane serine protease 2)
- ABCC4 (ATP binding cassette subfamily C member 4 (PEL blood group))
- NKX3-1 (NK3 homeobox 1)
- C9orf152 (chromosome 9 open reading frame 152)
- RPS6KC1 (ribosomal protein S6 kinase C1)
- SLC2A12 (solute carrier family 2 member 12)
- SLC45A3 (solute carrier family 45 member 3)
- PM20D2 (peptidase M20 domain containing 2)
- PMEPA1 (prostate transmembrane protein, androgen induced 1)
- CHRM1 (cholinergic receptor muscarinic 1)
- TBPL1 (TATA-box binding protein like 1)
- PLPP6 (phospholipid phosphatase 6)
- PRIM2 (DNA primase subunit 2)
- SPDEF (SAM pointed domain containing ETS transcription factor)
- C1QTNF9B (C1q and TNF related 9B)
- GRHL2 (grainyhead like transcription factor 2)
- STYK1 (STY kinase 1)
- CANT1 (calcium activated nucleotidase 1)
- LRRC26 (leucine rich repeat containing 26)
- MESP1 (mesoderm posterior bHLH transcription factor 1)
- NANS (N-acetylneuraminate synthase)
- NCAPD3 (non-SMC condensin II complex subunit D3)
- SLC44A4 (solute carrier family 44 member 4)
- STX19 (syntaxin 19)
- RWDD2A (RWD domain containing 2A)
- C19orf48P (chromosome 19 open reading frame 48, pseudogene)
- GLB1L3 (galactosidase beta 1 like 3)
- TUT7 (terminal uridylyl transferase 7)
- CYP2U1 (cytochrome P450 family 2 subfamily U member 1)
- ENDOD1 (endonuclease domain containing 1)
- GLB1L2 (galactosidase beta 1 like 2)
- GMDS (GDP-mannose 4,6-dehydratase)
- TXNDC16 (thioredoxin domain containing 16)
- TRPM8 (transient receptor potential cation channel subfamily M member 8)
- YIPF1 (Yip1 domain family member 1)
- LRATD1 (LRAT domain containing 1)
- CBLL1 (Cbl proto-oncogene like 1)
- ACAD8 (acyl-CoA dehydrogenase family member 8)
- TPD52 (tumor protein D52)
- ALDH1A3 (aldehyde dehydrogenase 1 family member A3)
- MTARC1 (mitochondrial amidoxime reducing component 1)
- SIM2 (SIM bHLH transcription factor 2)
- TMEM87B (transmembrane protein 87B)
- NLRP8 (NLR family pyrin domain containing 8)
- KLK3 (kallikrein related peptidase 3)
- RCAN3 (regulator of calcineurin 3)
- STEAP1 (STEAP family member 1)
- TSPAN1 (tetraspanin 1)
- PRAC1 (PRAC1 small nuclear protein)
- ABHD2 (abhydrolase domain containing 2, acylglycerol lipase)
- RAB3B (RAB3B, member RAS oncogene family)
- MIPEP (mitochondrial intermediate peptidase)
- SMS (spermine synthase)
- PAK1IP1 (PAK1 interacting protein 1)
- HOXB13 (homeobox B13)
- BHLHA15 (basic helix-loop-helix family member a15)
- ANO7 (anoctamin 7)
- ADRB1 (adrenoceptor beta 1)
- RDH11 (retinol dehydrogenase 11)
- PRAC2 (PRAC2 small nuclear protein)
- ALOX15B (arachidonate 15-lipoxygenase type B)
- RABEP2 (rabaptin, RAB GTPase binding effector protein 2)
- STK39 (serine/threonine kinase 39)
- ZNF350 (zinc finger protein 350)
- ENTPD5 (ectonucleoside triphosphate diphosphohydrolase 5)
